Organism: Xenopus laevis
Source: Alliance of Genome Resources disease annotations
Evidence codes: IEA electronic annotation

Associated genes (1):
- neu1.L (neuraminidase 1 (lysosomal sialidase) L homeolog): implicated via orthology, IEA based on NEU1 (Hsa)

Further genes annotated to more specific terms (7):
- gnptab.L (N-acetylglucosamine-1-phosphate transferase subunits alpha and beta L homeolog)
- gnptab.S (N-acetylglucosamine-1-phosphate transferase subunits alpha and beta S homeolog)
- gnptg.L (N-acetylglucosamine-1-phosphate transferase subunit gamma L homeolog)
- mcoln1.L (mucolipin TRP cation channel 1 L homeolog)
- mcoln1.S (mucolipin TRP cation channel 1 S homeolog)
- myo5b.L (myosin VB L homeolog)
- myo5b.S (myosin VB S homeolog)

Disease: mucolipidosis
A lipid storage disease that is characterized by increased storage of carbohydrates and lipids.
Identifier: DOID:0080488
Synonyms: mucolipidoses
Parent terms: is a lipid storage disease
Child terms with annotated genes: mucolipidosis II alpha/beta (2); mucolipidosis III alpha/beta (2); mucolipidosis type IV (2); mucolipidosis III gamma (1); glycoproteinosis (7)
